Disease: peripheral T-cell lymphoma
Species: Rattus norvegicus
Database: Rat Genome Database disease ontology annotations
Description: A mature T-cell and NK-cell lymphoma includes a group of T-cell lymphomas that develop away from the thymus.
Identifier: DOID:0050749
Synonyms: peripheral T-cell lymphomas
Parent terms: is a mature T-cell and NK-cell lymphoma; is a T-cell non-Hodgkin lymphoma
Child terms with annotated genes: primary cutaneous T-cell non-Hodgkin lymphoma (53)
Evidence codes: ISO sequence orthology; ISS sequence or structural similarity

Genes annotated directly (13):
- Atm (ATM serine/threonine kinase): ISO from CTD PMID:24413734
- B2m (beta-2 microglobulin): ISO from CTD PMID:24413734
- Cd1d1 (CD1d1 molecule): ISO PMID:27069116
- Cd28 (Cd28 molecule): ISO from CTD PMID:26192916
- Dnmt3a (DNA methyltransferase 3 alpha): ISO from CTD PMID:24413734
- Fyn (FYN proto-oncogene, Src family tyrosine kinase): ISO from CTD PMID:24413734
- Idh2 (isocitrate dehydrogenase (NADP(+)) 2): ISO from CTD PMID:24413734
- Irf4 (interferon regulatory factor 4): ISO PMID:18987657
- Nectin2 (nectin cell adhesion molecule 2): ISO from CTD PMID:28659334
- Rc3h1 (ring finger and CCCH-type domains 1): ISS from MouseDO
- Rhoa (ras homolog family member A): ISO from CTD PMID:24413734
- Tet2 (tet methylcytosine dioxygenase 2): ISO from CTD PMID:24413734
- Tnfsf8 (TNF superfamily member 8): ISO from CTD PMID:9058727

Further genes annotated to more specific terms (46):
- Arid1a (AT-rich interaction domain 1A)
- Bax (BCL2 associated X, apoptosis regulator)
- Bcl10 (BCL10, immune signaling adaptor)
- Braf (B-Raf proto-oncogene, serine/threonine kinase)
- Brd9 (bromodomain containing 9)
- Card11 (caspase recruitment domain family, member 11)
- Ccl20 (C-C motif chemokine ligand 20)
- Ccl26 (C-C motif chemokine ligand 26)
- Ccr4 (C-C motif chemokine receptor 4)
- Ccr6 (C-C motif chemokine receptor 6)
- Cdkn1b (cyclin-dependent kinase inhibitor 1B)
- Cdkn2a (cyclin-dependent kinase inhibitor 2A)
- Cdkn2b (cyclin-dependent kinase inhibitor 2B)
- Chd3 (chromodomain helicase DNA binding protein 3)
- Clu (clusterin)
- Crebbp (CREB binding lysine acetyltransferase)
- Ctcf (CCCTC-binding factor)
- Ctla4 (cytotoxic T-lymphocyte-associated protein 4)
- Fas (Fas cell surface death receptor)
- Havcr2 (hepatitis A virus cellular receptor 2)
- Hif1a (hypoxia inducible factor 1 subunit alpha)
- Il18 (interleukin 18)
- Il2rg (interleukin 2 receptor subunit gamma)
- Il4 (interleukin 4)
- Kmt2c (lysine methyltransferase 2C)
- Kmt2d (lysine methyltransferase 2D)
- Mapk1 (mitogen activated protein kinase 1)
- Mcl1 (MCL1 apoptosis regulator, BCL2 family member)
- Mir22 (microRNA 22)
- Nfkb2 (nuclear factor kappa B subunit 2)
- Plcg1 (phospholipase C, gamma 1)
- Prkcq (protein kinase C, theta)
- Prkg1 (protein kinase cGMP-dependent 1)
- Pten (phosphatase and tensin homolog)
- Rb1 (RB transcriptional corepressor 1)
- Rps6ka1 (ribosomal protein S6 kinase A1)
- RT1-Bb (RT1 class II, locus Bb)
- Smarca4 (SWI/SNF related BAF chromatin remodeling complex subunit ATPase 4)
- Sod2 (superoxide dismutase 2)
- Stat4 (signal transducer and activator of transcription 4)
- Stat5b (signal transducer and activator of transcription 5B)
- Tgfb1 (transforming growth factor, beta 1)
- Tnfaip3 (TNF alpha induced protein 3)
- Tnfrsf1b (TNF receptor superfamily member 1B)
- Tp53 (tumor protein p53)
- Zeb1 (zinc finger E-box binding homeobox 1)
